# PMC5677954-41536 2017 9 MOESM2 ESM.csv--GATA1 GATA1

Organism: Homo sapiens
Source: Enrichr library Rummagene transcription factors
Set type: gene sets mined from supplementary tables of open-access papers
Resource: https://rummagene.com/

Genes (44):
- ID2 (inhibitor of DNA binding 2)
- IGFBP3 (insulin like growth factor binding protein 3)
- GH1 (growth hormone 1)
- HUWE1 (HECT, UBA and WWE domain containing E3 ubiquitin protein ligase 1)
- IL13 (interleukin 13)
- GRN (granulin precursor)
- HTR4 (5-hydroxytryptamine receptor 4)
- IGFBP4 (insulin like growth factor binding protein 4)
- IGFBP7 (insulin like growth factor binding protein 7)
- GLI2 (GLI family zinc finger 2)
- GNRH1 (gonadotropin releasing hormone 1)
- GPER1 (G protein-coupled estrogen receptor 1)
- IGF1R (insulin like growth factor 1 receptor)
- IGF2 (insulin like growth factor 2)
- GRB2 (growth factor receptor bound protein 2)
- HOXA5 (homeobox A5)
- IL10 (interleukin 10)
- IDH2 (isocitrate dehydrogenase (NADP(+)) 2)
- IKBKB (inhibitor of nuclear factor kappa B kinase subunit beta)
- HPSE (heparanase)
- HGF (hepatocyte growth factor)
- HGS (hepatocyte growth factor-regulated tyrosine kinase substrate)
- HTR2A (5-hydroxytryptamine receptor 2A)
- GJA1 (gap junction protein alpha 1)
- IL15 (interleukin 15)
- HRAS (HRas proto-oncogene, GTPase)
- CSHL1 (chorionic somatomammotropin hormone like 1)
- CSH2 (chorionic somatomammotropin hormone 2)
- ICMT (isoprenylcysteine carboxyl methyltransferase)
- CSH1 (chorionic somatomammotropin hormone 1)
- GH2 (growth hormone 2)
- IFNG (interferon gamma)
- HMOX1 (heme oxygenase 1)
- HIF1A (hypoxia inducible factor 1 subunit alpha)
- HOXA10 (homeobox A10)
- IKBKG (inhibitor of nuclear factor kappa B kinase regulatory subunit gamma)
- IGF1 (insulin like growth factor 1)
- HDAC7 (histone deacetylase 7)
- HBEGF (heparin binding EGF like growth factor)
- GPI (glucose-6-phosphate isomerase)
- GHR (growth hormone receptor)
- IFNAR1 (interferon alpha and beta receptor subunit 1)
- HOXB13 (homeobox B13)
- IHH (Indian hedgehog signaling molecule)

Study: PMC5677954
